PMC3958134-tx400402j Si 004.xlsx-PS down-Unnamed 5
Homo sapiens, Enrichr library Rummagene signatures

Study: PMC3958134
Set type: gene sets mined from supplementary tables of open-access papers
Resource: https://rummagene.com/

Labelled down (139):
ABCA5 ABHD14A AGBL1 AGBL2 AKAP9 ARHGAP15 ARX BCO1 BCOR CACHD1 CAVIN3 CCDC136 CCDC177 CCKBR CCNG2 CDH2 CDH8 CEMIP2 CFAP210 CLP1 CNKSR2 CNPY1 COL4A6 CRYBA4 CTNND2
CXCR4 DENND11 DENND1B DRD4 DYNLT2 ELP4 ERAP1 FBN1 FBXL14 FNDC5 FZD5 GALNT10 GALP GARIN1B GLIS3 GLUD1 GLUD2 GPC3 GPLD1 GPRC5B GREB1L GTF2H5 HDAC9 HESX1 HIF3A
HNRNPC HNRNPCL1 HNRNPCL2 HNRNPCL4 HS3ST3B1 IGDCC4 IL1RAPL1 KAT2B KCNH5 KCNK10 KIF13A KIF23 KIZ LCTL LFNG LHX2 LIX1 LMO3 LRP2 LRRC34 LRRC4 LRRN1 MAB21L2 MAK MATN2
ME3 MFAP3L MICAL1 MOSMO MYCL MYCLP1 NAV1 NFATC4 NKAIN3 NKAIN4 NRG1 NRIP3 NSUN7 NXPH3 OTX2 PAX6 PCDH18 PCDHB4 PCDHB7 PITPNM3 PLXNC1 POU3F1 PPP1R9A PRDM16 PRND
PRUNE2 RBM24 RND2 RNF130 SALL3 SALL4 SCAF4 SCCPDH SCUBE3 SERPINF1 SFRP1 SFRP2 SLC27A3 SLC35G1 SLC6A8 SMAD1 SNX25 SOX2 SP8 SPAST STAT5B STOX1 STXBP4 SULF1 TMEM178A
TMEM18 TMEM74 TMEM88 TNFRSF19 TOX3 TPBG TRPC4 WDFY1 WDFY3 WFIKKN1 YPEL1 YPEL2 ZC3H12C ZEB2
